# Stable Angina

Organism: Rattus norvegicus
Source: Rat Genome Database disease ontology annotations
Evidence codes: ISO sequence orthology

Persistent and reproducible chest discomfort usually precipitated by a physical exertion that dissipates upon cessation of such an activity. The symptoms are manifestations of MYOCARDIAL ISCHEMIA.

Genes annotated directly (6):
- F7 (coagulation factor VII): ISO PMID:17357481
- Mir126a (microRNA 126a): ISO PMID:27900989
- Mmp9 (matrix metallopeptidase 9): ISO from CTD PMID:20981132
- Rbp4 (retinol binding protein 4): ISO PMID:25142320
- Tlr4 (toll-like receptor 4): ISO from CTD PMID:20981132
- Tnf (tumor necrosis factor): ISO from CTD PMID:20981132

Identifier: DOID:9005269
Synonyms: Chronic Stable Angina; Chronic Stable Anginas; Stable Angina Pectori; Stable Angina Pectoris; Stable Anginas
Parent terms: is a Angina Pectoris
